microRNA set: mRNA 3'-UTR binding (GO:0003730)
Species: Homo sapiens
Database: miEAA, GO Annotations mature

microRNAs (156):
hsa-miR-515-5p, hsa-miR-455-3p, hsa-miR-384, hsa-miR-23a-3p, hsa-miR-98-5p, hsa-miR-126-5p, hsa-miR-9-3p, hsa-miR-195-5p, hsa-miR-96-5p, hsa-miR-105-5p, hsa-miR-448, hsa-miR-128-3p, hsa-miR-508-3p, hsa-miR-26a-5p, hsa-miR-24-3p, hsa-miR-30a-3p, hsa-miR-675-5p, hsa-miR-186-5p, hsa-miR-192-5p, hsa-miR-144-3p, hsa-miR-6086, hsa-miR-708-5p, hsa-miR-141-3p, hsa-miR-519d-3p, hsa-miR-208b-3p,
hsa-miR-361-3p, hsa-miR-134-5p, hsa-miR-769-5p, hsa-miR-501-5p, hsa-miR-139-5p, hsa-miR-151a-5p, hsa-miR-34b-5p, hsa-miR-665, hsa-miR-30d-5p, hsa-miR-31-5p, hsa-miR-20b-5p, hsa-miR-338-3p, hsa-miR-328-3p, hsa-miR-498-5p, hsa-miR-99b-3p, hsa-miR-198, hsa-miR-29c-3p, hsa-miR-374b-5p, hsa-miR-551a, hsa-miR-379-5p, hsa-miR-644a, hsa-miR-520c-3p, hsa-miR-92b-3p, hsa-miR-374a-5p, hsa-miR-130a-3p,
hsa-miR-148b-3p, hsa-miR-212-3p, hsa-miR-146a-5p, hsa-miR-3173-3p, hsa-miR-339-5p, hsa-miR-429, hsa-miR-17-5p, hsa-miR-29a-3p, hsa-miR-495-3p, hsa-miR-613, hsa-miR-3619-5p, hsa-miR-543, hsa-miR-214-3p, hsa-miR-34a-5p, hsa-miR-138-5p, hsa-miR-205-5p, hsa-miR-326, hsa-miR-1246, hsa-miR-20a-5p, hsa-miR-335-5p, hsa-miR-28-5p, hsa-miR-200b-3p, hsa-miR-29b-3p, hsa-miR-1908-5p, hsa-miR-103a-3p,
hsa-miR-21-5p, hsa-miR-486-3p, hsa-miR-127-5p, hsa-miR-3661, hsa-miR-302c-3p, hsa-miR-145-5p, hsa-miR-185-5p, hsa-miR-34c-5p, hsa-miR-9-5p, hsa-miR-491-3p, hsa-miR-27b-3p, hsa-miR-210-5p, hsa-miR-93-5p, hsa-miR-193a-3p, hsa-miR-508-5p, hsa-miR-101-3p, hsa-miR-130b-3p, hsa-miR-199a-5p, hsa-miR-296-5p, hsa-miR-33b-5p, hsa-miR-506-3p, hsa-miR-125a-5p, hsa-miR-34c-3p, hsa-miR-19a-3p, hsa-miR-424-5p,
hsa-miR-455-5p, hsa-miR-34b-3p, hsa-miR-885-3p, hsa-miR-497-5p, hsa-miR-873-5p, hsa-miR-133b, hsa-miR-135b-5p, hsa-miR-206, hsa-miR-126-3p, hsa-miR-152-3p, hsa-miR-183-5p, hsa-miR-499a-5p, hsa-miR-181b-5p, hsa-let-7i-5p, hsa-miR-15b-5p, hsa-miR-10a-5p, hsa-miR-223-3p, hsa-miR-100-5p, hsa-miR-548d-5p, hsa-miR-33a-5p, hsa-miR-143-3p, hsa-miR-520d-3p, hsa-miR-483-5p, hsa-miR-1298-5p, hsa-miR-219a-5p,
hsa-miR-133a-3p, hsa-miR-16-5p, hsa-miR-208a-3p, hsa-miR-181a-5p, hsa-miR-1271-5p, hsa-miR-224-5p, hsa-miR-200c-3p, hsa-miR-650, hsa-miR-573, hsa-miR-27a-3p, hsa-miR-137-3p, hsa-miR-147a, hsa-miR-346, hsa-miR-129-5p, hsa-miR-92a-3p, hsa-miR-298, hsa-miR-140-5p, hsa-miR-1-3p, hsa-miR-193b-3p, hsa-miR-493-3p, hsa-miR-451a, hsa-miR-106a-5p, hsa-miR-142-5p, hsa-miR-106b-5p, hsa-miR-323a-3p,
hsa-miR-15a-5p, hsa-miR-153-3p, hsa-miR-125b-5p, hsa-miR-155-5p, hsa-miR-10b-5p, hsa-miR-204-5p
